Kenpaullone
Homo sapiens, DSigDB

Evidence: kinase inhibitor profiling, MRC panel

Targets (4):
- PAK4 (p21 (RAC1) activated kinase 4): 7.0% of control activity at 1.00uM
- CDK2 (cyclin dependent kinase 2): 14.0% of control activity at 1.00uM
- PAK5 (p21 (RAC1) activated kinase 5): 13.0% of control activity at 1.00uM
- GSK3B (glycogen synthase kinase 3 beta): 3.0% of control activity at 1.00uM
